microRNA set: artery morphogenesis (GO:0048844)
Species: Rattus norvegicus
Database: miEAA, GO Annotations indirect mature

microRNAs (7):
- rno-miR-150-5p
- rno-miR-203a-3p
- rno-miR-208a-3p
- rno-miR-21-5p
- rno-miR-29a-3p
- rno-miR-29b-3p
- rno-miR-30a-5p
